nuclear type mitochondrial complex I deficiency 22
Mus musculus, Alliance of Genome Resources disease annotations

A nuclear type mitochondrial complex I deficiency that has material basis in homozygous or compound heterozygous mutation in the NDUFA10 gene on chromosome 2q37.3.

Identifier: DOID:0112069
Synonyms: MC1DN22; NDUFA10-related condition
Parent terms: is a autosomal recessive disease; is a nuclear type mitochondrial complex I deficiency
Evidence codes: IEA electronic annotation

Associated genes (1):
- Ndufa10 (NADH:ubiquinone oxidoreductase subunit A10): implicated via orthology, IEA based on ND-42 (Dme), NDUFA10 (Hsa)
